# Panhypopituitarism

Organism: Homo sapiens
Source: Harmonizome dataset DISEASES Curated Gene-Disease Association Evidence Scores 2025
Set type: disease
Association: gene-disease associations by integrating evidence from manual literature curation
Measurement: association by literature curation

Genes (9):
- LHX3 (LIM homeobox 3)
- LHX4 (LIM homeobox 4)
- HESX1 (HESX homeobox 1)
- POU1F1 (POU class 1 homeobox 1)
- OTX2 (orthodenticle homeobox 2)
- PROKR2 (prokineticin receptor 2)
- SOX2 (SRY-box transcription factor 2)
- GLI2 (GLI family zinc finger 2)
- PROP1 (PROP paired-like homeobox 1)
